Organism: Homo sapiens
Source: Enrichr library BioPlex 2017
Set type: proteins that physically interact with the named protein or belong to its complex
Resource: http://bioplex.hms.harvard.edu/

Genes (12):
- GSTM2 (glutathione S-transferase mu 2)
- FAM120B (family with sequence similarity 120 member B)
- GSTM4 (glutathione S-transferase mu 4)
- GNB1L (G protein subunit beta 1 like)
- PLS1 (plastin 1)
- ECT2L (epithelial cell transforming 2 like)
- LANCL2 (LanC like glutathione S-transferase 2)
- HNRNPLL (heterogeneous nuclear ribonucleoprotein L like)
- PPP1R13B (protein phosphatase 1 regulatory subunit 13B)
- TPX2 (TPX2 microtubule nucleation factor)
- SLBP (stem-loop histone mRNA binding protein)
- GSTM5 (glutathione S-transferase mu 5)

Gene set: GSTM3
